# KDM2A

Organism: Homo sapiens
Source: Harmonizome dataset Pathway Commons Protein-Protein Interactions
Set type: interacting protein
Association: protein-protein associations from low-throughput or high-throughput protein-protein interaction data
Measurement: association by data aggregation

lysine (K)-specific demethylase 2A. This gene encodes a member of the F-box protein family which is characterized by an approximately 40 amino acid motif, the F-box. The F-box proteins constitute one of the four subunits of ubiquitin protein ligase complex called SCFs (SKP1-cullin-F-box), which function in phosphorylation-dependent ubiquitination. The F-box proteins are divided into 3 classes: Fbws containing WD-40 domains, Fbls containing leucine-rich repeats, and Fbxs containing either different protein-protein interaction modules or no recognizable motifs. The protein encoded by this gene belongs to the Fbls class and, in addition to an F-box, contains at least six highly degenerated leucine-rich repeats. This family member plays a role in epigenetic silencing. It nucleates at CpG islands and specifically demethylates both mono- and di-methylated lysine-36 of histone H3. Alternative splicing results in multiple transcript variants. [provided by RefSeq, Jan 2012] (NCBI Entrez Gene Database, 22992)

Genes (81):
ARHGAP35, ARID1A, ARNT2, ATF7, BCL11A, BCL6, CACNA1A, CDK2, CSMD1, DDX6, DNAH9, DROSHA, E2F1, E2F3, EBF1, ECPAS, EED, EHMT1, EIF2AK3, EIF4ENIF1, ELAVL1, ELF1, ENO1, EPHB6, ERCC5,
FBXO32, FOS, H3-4, H3C15, H3C2, HDAC4, HDAC5, HDAC9, HELZ2, HNF1A, HSF4, IDI2, KIF13B, KMT2B, LPAR2, LPAR4, LSM1, MAPK8IP3, MED23, MPG, MTMR6, NCOR2, NKRF, OLA1, OSBPL1A,
PANX3, PARP12, PCDH9, PLPP3, POU2F3, PPARGC1A, RB1, RELA, SAE1, SENP7, SIN3A, SKP1, SMAD3, SMAD7, SMO, SPEN, SPTLC2, TBL1XR1, TNFRSF8, TRAF3IP3, TRIB3, UBC, UBE2G2, UTP6, WDR35,
WNK4, WNT16, YY1, ZMYND8, ZNF443, ZNF512B

Link: http://www.ncbi.nlm.nih.gov/gene/22992
